Organism: Gallus gallus
Source: Gene Ontology annotations
Aspect: biological process
Evidence codes: IEA electronic annotation

Genes annotated directly (3):
- SCARB1 (scavenger receptor class B member 1): involved in, IEA
- NR1H3 (nuclear receptor subfamily 1 group H member 3): involved in, IEA
- SREBF1 (sterol regulatory element binding transcription factor 1): involved in, IEA

GO term: positive regulation of triglyceride biosynthetic process
Any process that increases the rate, frequency, or extent of triglyceride biosynthesis. Triglyceride biosynthesis is the collection of chemical reactions and pathways resulting in the formation of triglyceride, any triester of glycerol.
Identifier: GO:0010867
Synonyms: positive regulation of triacylglycerol biosynthetic process
Parent terms: is a regulation of triglyceride biosynthetic process; is a positive regulation of lipid biosynthetic process; is a positive regulation of triglyceride metabolic process
Regulates: positively regulates triglyceride biosynthetic process
